# ZNF705G (zinc finger protein 705G)

Organism: Homo sapiens
Source: ChEA3 tissue library, all tissues
Content: genes co-expressed with the factor in samples of this tissue

Co-expressed genes (300):
SSU72L6, RP11-432M8.8, TRIM49D1, RP11-366M4.19, TRIM53CP, RFPL4B, TRIM43, RP11-432M8.11, TRIM51BP, SSU72L4, FRG2B, FRG2C, TRIM43B, TRIM53AP, TRIM49C, C1DP2, TRIM49D2, SSU72L5, PRR23D1, RBMY1A1, RP11-432M8.17, TRIM49B, SSU72L2, C1DP4, CCDC178,
RP11-341D18.2, KDM4E, ZNF705A, RP11-795H16.2, TRIM43CP, SPMIP9, PRR23D2, CCT6P4, NF1P9, TRIM49, FRG2, RP11-321E2.13, RP11-507K12.1, ANKRD62P1, PRR20C, RP11-554D14.4, LYPD4, TRIM53BP, MYMK, H2AC1, ZNF705EP, PPP1R2P10, GAPDHP14, VENTXP3, ACR,
MTCO3P22, SCN10A, MTCO1P42, SETP21, TRIM64B, REXO1L1P, E2F3P1, RBM46, IFNA20P, TUBA3E, AC006987.6, RP11-574M7.1, NPM2, ARL4D, FIGLA, CTC-250P20.2, SLCO1B7, RP11-206P5.2, FAM90A24, BEAN1, MYBPH, RP11-526A4.1, TRIM51, RNASE11, USP17L2,
MTND4P35, RP11-322N21.2, TP53TG3, CST13P, PES1P1, SPMIP3, ADAM32, C16orf82, AC005822.1, TRAPPC3L, CYP46A1, CCDC196, CPEB1, TSSK1B, RP11-123C5.5, RP11-408E5.4, RPS4XP5, GARIN4, RP5-905H7.10, FAM90A12, AC093642.5, RPL10L, TSC22D2, TPTE, SPEM1,
CCDC180, CCDC179, CATSPERZ, CDIPTOSP, TUBA3C, ADAM7, RP11-844P9.2, GS1-259H13.13, CXorf51B, DCLK3, NAALADL2, SZT2, RFPL3, PPP1R2B, CTD-2134P3.2, TNNI1, XX-FW81066F1.2, FAM236A, H2BC1, SNX19P3, RP1-172N19.1, FBXO15, TUBA3D, CT62, AL450992.6,
AC093616.4, TRPC5OS, ARHGAP10, RP11-1223D19.1, AC008132.13, TOPAZ1, OR7E12P, PRR11, KRIT1, CH17-53B9.2, CCDC91, RP11-749H20.3, H3-4, AC010980.2, RP11-552O4.2, RP11-34P1.4, HERC2P4, CHRNA1, TMEM247, RP11-402G3.3, BP-2189O9.2, RP11-586E1.1, RP5-937E21.8, TPTE2P2, IQCF3,
LARP4P, ASB4, FAM90A17, CMTM2, RP11-504P24.3, FOXD4L5, IGHVII-44-2, NT5CP1, CCER1, FAM238B, SRP68P3, KRT18P16, ZNF679, SAXO1, ULK4, RP11-566K19.9, B3GNT7, RP11-119J18.1, ALLC, ADAD2, RP3-455J7.3, DLEU7, IFNL1, OR7E101P, ADAM6,
RP11-402G3.5, NBPF5P, RP11-257K9.8, RP11-215A19.2, AC003989.4, RP5-928E24.4, CCDC148, AC008072.1, OFD1P6Y, ANTXRL, PCDHGA9, ATXN2, TMCO5B, RP11-10O17.1, CCDC169, POTEC, CTAGE1, AC073900.4, NAA11, ZNF280A, GOLGA6L6, GFOD1, CDK13, PRKAG3, RP11-195F19.5,
H1-7, ZP3RP, RFPL2, RP11-91P24.1, CR848007.2, FAM90A25P, PMPCAP1, RP11-64D22.1, RNF113B, FAM47E, RP11-360D2.1, ACKR5, AC009299.4, SSMEM1, FAM153B, TBC1D29P, ROCK1P1, INO80C, OAZ3, ADAM29, FAM238A, CCDC197, EFCAB6, AC108938.5, TPH2,
RP11-508N22.9, OR52D1, ACTC1, ATP10B, KYNU, DRC11L, FBXO24, TP53TG3C, POLR1HASP, RP11-81A22.5, EPPIN, PTGR3, RNF17, NUDT9, TBC1D28, RP1-190J20.2, OR11A1, CYB5R1, POM121L9P, GOLGA6B, ANKEF1, DRICH1, RP11-1221G12.2, RFPL1, OR7E104P,
SPMAP1, TMEM191A, BMS1P7, CFAP99, DNAJB8, TEX9, LDHAL6CP, LIAT1, OFCC1, FER1L5, RP11-526D8.7, AXDND1, RP11-403F21.4, AC090958.5, RP11-244F12.1, SNX18P2, CEP192, CUL1P1, WFDC11, RP11-249L12.1, POTEB3, DNAH8, ATXN3L, LRTM3, PPIAL4G,
RP11-87C12.2, GOLGA6L22, ZNRF2P2, RP11-486O13.5, DUSP13B, FAM153A, GOLGA8F, DBR1, TP53TG3D, RP11-402P6.9, SPATA31F1, SRD5A1, UBXN8, TBC1D3B, SPATA31F2P, TMEM191C, SCART1, RPS26P54, CTD-2568A17.1, TBC1D3G, SOX30, GOLGA6D, CPN2, GOLGA2P6, KHDC1L
